Disease: Joubert syndrome 35
Species: Rattus norvegicus
Database: Rat Genome Database disease ontology annotations
Description: A Joubert syndrome that is characterized by brain malformations that result in developmental delay, oculomotor apraxia, and hypotonia and that has material basis in homozygous mutation in the ARL3 gene on chromosome 10q24.32.
Identifier: DOID:0061337
Synonyms: JBTS35
Parent terms: is a autosomal recessive disease; is a Joubert syndrome
Evidence codes: ISO sequence orthology

Genes annotated directly (1):
- Arl3 (ARF like GTPase 3): ISO from OMIM; ISO from ClinVar PMID:25741868
